Organism: Macaca mulatta
Source: Gene Ontology annotations
Aspect: biological process
Evidence codes: IEA electronic annotation

Genes annotated directly (2):
- HOXA11 (homeobox A11): involved in, IEA
- SIX2 (SIX homeobox 2): involved in, IEA

GO term: mesodermal cell fate specification
The cell fate determination process in which a cell becomes capable of differentiating autonomously into a mesoderm cell in an environment that is neutral with respect to the developmental pathway; upon specification, the cell fate can be reversed.
Identifier: GO:0007501
Synonyms: mesoderm cell fate specification
Parent terms: is a cell fate specification; part of mesodermal cell fate commitment
